# S-adenosyl-L-methionine transport

Organism: Danio rerio
Source: Gene Ontology annotations
Aspect: biological process
Evidence codes: ISS sequence or structural similarity

The directed movement of S-adenosylmethionine, S-(5'-adenosyl)-L-methionine, an important intermediate in one-carbon metabolism, into, out of or within a cell, or between cells, by means of some agent such as a transporter or pore.

Genes annotated directly (1):
- slc25a26 (solute carrier family 25 member 26): involved in, ISS

Identifier: GO:0015805
Synonyms: S-adenosyl methionine transport; S-adenosylmethionine transport; SAM transport
Parent terms: is a sulfur compound transport
Child terms with annotated genes: S-adenosyl-L-methionine transmembrane transport (1)
